Organism: Drosophila melanogaster
Source: Gene Ontology annotations
Aspect: molecular function
Evidence codes: IBA biological aspect of ancestor; IDA direct assay

Genes annotated directly (7):
- GNBP1 (Gram-negative bacteria binding protein 1): enables, IDA PMID:10827089; IDA PMID:16385003
- Npc2e (Niemann-Pick type C-2e): enables, IDA PMID:22580186
- CG3732 (uncharacterized protein): enables, IBA
- GNBP2 (Gram-negative bacteria binding protein 2): enables, IDA PMID:16385003
- GNBP3 (Gram-negative bacteria binding protein 3): enables, IDA PMID:16385003
- Npc2h (Niemann-Pick type C-2h): enables, IDA PMID:22580186
- Npc2a (Niemann-Pick type C-2a): enables, IDA PMID:22580186

GO term: lipopolysaccharide binding
Binding to a lipopolysaccharide.
Identifier: GO:0001530
Synonyms: LPS binding
Parent terms: is a lipid binding; is a carbohydrate derivative binding
